4th branchial arch
Mus musculus, Alliance of Genome Resources curated wild-type expression

Identifier: EMAPA:16760
Parent terms: part of branchial arch
Child terms with annotated genes: 4th branchial groove (3); 4th branchial pouch (25); 4th branchial arch ectoderm (8); 4th branchial arch endoderm (3); 4th branchial arch mesenchyme (20); cervical sinus (1)
Aspect: anatomical structure

Genes expressed here (57):
- Bmp4 (bone morphogenetic protein 4): (TS17, knock-in reporter) PMID:16517216
- Wnt7b (WNT family member 7B): (TS19, RNA in situ) PMID:18364260
- Phox2a (paired-like homeobox 2a): (TS17, RNA in situ) PMID:7910552
- Isl1 (ISL1 transcription factor, LIM/homeodomain): (TS17, immunohistochemistry) PMID:18985716; (TS18, immunohistochemistry) PMID:18985716
- Daam2 (dishevelled associated activator of morphogenesis 2): (TS17, RNA in situ) PMID:15533824
- Dlx5 (distal-less homeobox 5): (TS17, RNA in situ) PMID:10433912
- Dlx2 (distal-less homeobox 2): (TS16, RNA in situ) PMID:10625532; (TS17, RNA in situ) PMID:7893603
- Vgll2 (vestigial like family member 2): (TS17, RNA in situ) PMID:14516696
- Crabp2 (cellular retinoic acid binding protein II): (TS17, RNA in situ) PMID:7780180
- Atoh8 (atonal bHLH transcription factor 8): (TS17, RNA in situ) PMID:25578518
- Msx2 (msh homeobox 2): (TS19, RNA in situ) PMID:9207129
- Inka1 (inka box actin regulator 1): (TS17, knock-in reporter) PMID:20175189; (TS19, knock-in reporter) PMID:20175189
- Pitx2 (paired-like homeodomain transcription factor 2): (TS17, knock-in reporter) PMID:17166778
- Hey1 (hairy/enhancer-of-split related with YRPW motif 1): (TS17, RNA in situ) PMID:10588864
- Etl4 (enhancer trap locus 4): (TS17, knock-in reporter) PMID:9706697
- Prrx1 (paired related homeobox 1): (TS17, RNA in situ) PMID:9053326
- Pcolce2 (procollagen C-endopeptidase enhancer 2): (TS17, RNA in situ) PMID:12393877
- Lmo2 (LIM domain only 2): (TS16, RNA in situ) PMID:10631184
- Hoxa3 (homeobox A3): (TS17, RNA in situ) PMID:9053326
- Tlx1 (T cell leukemia, homeobox 1): (TS16, RNA in situ) PMID:7747804
- Mab21l2 (mab-21-like 2): (TS17, RNA in situ) PMID:10556287
- Hoxb3os (homeobox B3 and homeobox B2, opposite strand): (TS17, RNA in situ) PMID:20515659
- Nkx2-6 (NK2 homeobox 6): (TS17, RNA in situ) PMID:9486544
- Ofcc1 (orofacial cleft 1 candidate 1): (TS16, RNA in situ) PMID:19766735
- Crabp1 (cellular retinoic acid binding protein I): (TS17, RNA in situ) PMID:7780180; (TS17, RNA in situ) PMID:9053326; 1 more
- Met (met proto-oncogene, receptor tyrosine kinase): (TS17, RNA in situ) PMID:9053326
- Lef1 (lymphoid enhancer binding factor 1): (TS17, RNA in situ) PMID:19303461
- Twist1 (twist basic helix-loop-helix transcription factor 1): (TS16, RNA in situ) PMID:7547472
- Hand2 (heart and neural crest derivatives expressed 2): (TS17, RNA in situ) PMID:12729557
- Tcf7l1 (transcription factor 7 like 1 (T cell specific, HMG box)): (TS19, RNA in situ) PMID:19303461; (TS17, RNA in situ) PMID:19303461
- Rapgef5 (Rap guanine nucleotide exchange factor (GEF) 5): (TS17, RNA in situ) PMID:31163262
- Jag1 (jagged 1): (TS16, RNA in situ) PMID:10556292
- Tcf7 (transcription factor 7, T cell specific): (TS17, RNA in situ) PMID:19303461
- Wnt7a (WNT family member 7A): (TS19, RNA in situ) PMID:18364260
- Ctnnb1 (catenin beta 1): (TS17, RNA in situ) PMID:19303461
- Tcf7l2 (transcription factor 7 like 2, T cell specific, HMG box): (TS17, RNA in situ) PMID:19303461; (TS19, RNA in situ) PMID:19303461
- Wnt3 (WNT family member 3): (TS19, RNA in situ) PMID:18364260
- Mab21l1 (mab-21-like 1): (TS17, RNA in situ) PMID:10556287; (TS17, RNA in situ) PMID:10349626
- Dusp6 (dual specificity phosphatase 6): (TS17, RNA in situ) PMID:11960712
- Wnt6 (WNT family member 6): (TS19, RNA in situ) PMID:18364260
- Cited2 (Cbp/p300-interacting transactivator, with Glu/Asp-rich carboxy-terminal domain, 2): (TS17, knock-in reporter) PMID:15750185
- Pax3 (paired box 3): (TS17, RNA in situ) PMID:9053326
- Runx1 (runt related transcription factor 1): (TS17, RNA in situ) PMID:7647375
- Wnt5b (WNT family member 5B): (TS19, RNA in situ) PMID:18364260
- Hlx (H2.0-like homeobox): (TS17, RNA in situ) PMID:8901056
- Hoxb5 (homeobox B5): (TS17, immunohistochemistry) PMID:1353982
- Ess2 (ess-2 splicing factor): (TS19, RNA in situ) PMID:9499415
- Ncam1 (neural cell adhesion molecule 1): (TS17, RNA in situ) PMID:7910552
- Gata3 (GATA binding protein 3): (TS16, RNA in situ) PMID:10631184
- Tfap2a (transcription factor AP-2, alpha): (TS17, RNA in situ) PMID:10946068
- Prrx2 (paired related homeobox 2): (TS17, RNA in situ) PMID:9053326
- Sall1 (spalt like transcription factor 1): (TS17, RNA in situ) PMID:11231076
- Casp3 (caspase 3): (TS17, immunohistochemistry) PMID:26577899
- Hoxa4 (homeobox A4): (TS19, RNA in situ) PMID:19254709
- Nkx2-1 (NK2 homeobox 1): (TS17, immunohistochemistry) PMID:18985716; (TS18, immunohistochemistry) PMID:18985716
- Wnt5a (WNT family member 5A): (TS19, RNA in situ) PMID:18364260
- Wnt11 (WNT family member 11): (TS19, RNA in situ) PMID:18364260

Further genes annotated to more specific terms (32):
- Cd44 (CD44 antigen)
- Esrp1 (epithelial splicing regulatory protein 1)
- Eya1 (EYA transcriptional coactivator and phosphatase 1)
- Fgf10 (fibroblast growth factor 10)
- Fgf15 (fibroblast growth factor 15)
- Fgf4 (fibroblast growth factor 4)
- Fgf8 (fibroblast growth factor 8)
- Foxc1 (forkhead box C1)
- Foxi3 (forkhead box I3)
- Hoxb1 (homeobox B1)
- Itga6 (integrin alpha 6)
- Itgb1 (integrin beta 1 (fibronectin receptor beta))
- Itgb4 (integrin beta 4)
- Kit (Kit proto-oncogene receptor tyrosine kinase)
- Larp1 (La ribonucleoprotein 1, translational regulator)
- Lrrn1 (leucine rich repeat protein 1, neuronal)
- Map3k5 (mitogen-activated protein kinase kinase kinase 5)
- Meox1 (mesenchyme homeobox 1)
- Msx1 (msh homeobox 1)
- Myod1 (myogenic differentiation 1)
- Pax1 (paired box 1)
- Pax9 (paired box 9)
- Pbx1 (pre B cell leukemia homeobox 1)
- Plxna2 (plexin A2)
- Ptch1 (patched 1)
- Rhob (ras homolog family member B)
- Rhox4b (reproductive homeobox 4B)
- Shh (sonic hedgehog signaling molecule)
- Sox2 (SRY (sex determining region Y)-box 2)
- Tbx1 (T-box 1)
- Tes (testin LIM domain protein)
- Zfp704 (zinc finger protein 704)
